Relations of Homo sapiens LCN9 in curated interaction databases, through Pathway Commons

LCN9 interacts with ART5 (BioGRID) [PMID 33961781]; BPNT2 (BioGRID) [PMID 33961781]; C1QL1 (BioGRID) [PMID 33961781]; C1QL4 (BioGRID) [PMID 33961781]; COL14A1 (BioGRID) [PMID 33961781]; CRELD2 (BioGRID) [PMID 33961781]; DNAAF2 (BioGRID) [PMID 33961781]; FKBP14 (BioGRID) [PMID 33961781]; FKBP7 (BioGRID) [PMID 33961781]; ITGA8 (BioGRID) [PMID 33961781]; ITGAV (BioGRID) [PMID 33961781]; LAMA1 (BioGRID) [PMID 33961781]; LYSMD2 (IntAct/BioGRID) [PMID 32296183]; MICA (BioGRID) [PMID 33961781]; NKIRAS1 (BioGRID) [PMID 33961781]; NOMO1 (BioGRID) [PMID 33961781]; NPTX1 (BioGRID) [PMID 33961781]; NUDT9 (BioGRID) [PMID 33961781]; NXPH4 (BioGRID) [PMID 33961781]; OAF (BioGRID) [PMID 33961781]; PDIA5 (BioGRID) [PMID 33961781]; SIL1 (BioGRID) [PMID 33961781]; ST3GAL4 (BioGRID) [PMID 33961781]; TCTN1 (BioGRID) [PMID 33961781]; UBE3D (BioGRID) [PMID 33961781].
LCN9 interacts with ZNG1C (BioGRID) [PMID 33961781].